DLG4
Homo sapiens, Harmonizome dataset Pathway Commons Protein-Protein Interactions

discs, large homolog 4 (Drosophila). This gene encodes a member of the membrane-associated guanylate kinase (MAGUK) family. It heteromultimerizes with another MAGUK protein, DLG2, and is recruited into NMDA receptor and potassium channel clusters. These two MAGUK proteins may interact at postsynaptic sites to form a multimeric scaffold for the clustering of receptors, ion channels, and associated signaling proteins. Multiple transcript variants encoding different isoforms have been found for this gene. [provided by RefSeq, Jul 2008] (NCBI Entrez Gene Database, 1742)

Link: http://www.ncbi.nlm.nih.gov/gene/1742
Set type: interacting protein
Association: protein-protein associations from low-throughput or high-throughput protein-protein interaction data
Measurement: association by data aggregation

Genes (290):
ACTN2, ADAM22, ADGRB1, ADGRL1, ADRB1, AKAP5, APC, APP, ARC, ARHGAP32, ASIC3, ATP2B1, ATP2B2, ATP2B3, ATP2B4, BEGAIN, CACNA1A, CACNA1B, CACNA1C, CACNA1D, CACNA1E, CACNA2D2, CACNA2D3, CACNB1, CACNB2,
CACNB3, CACNB4, CACNG2, CACNG4, CAMK2A, CAMK2B, CAMK2D, CAMK2G, CASK, CATSPER1, CATSPER2, CATSPER3, CATSPER4, CATSPERB, CATSPERD, CATSPERG, CD46, CIT, CLIC2, CNGA1, CNGB1, CNKSR2, CRIPT, CUL3, DLG1,
DLG2, DLG3, DLGAP1, DLGAP2, DLGAP3, DLGAP4, DYNLL1, DYNLL2, EEF1A1, EFNB2, ELAVL1, ERBB2, ERBB4, ERBIN, EXOC4, FKBP1B, FYN, FZD1, FZD2, FZD4, FZD7, GDA, GLS2, GNG13, GRB2,
GRIA1, GRIA2, GRIA3, GRIA4, GRIK1, GRIK2, GRIK5, GRIN1, GRIN2A, GRIN2B, GRIN2C, GRIN2D, GRIN3A, GRIN3B, GUCY1A2, HGS, HNF4A, HRAS, HTR2A, HTR2C, HTR3A, HTR3B, HTR3C, HTR3D, HTT,
IL13RA1, ITPR1, ITPR2, ITPR3, KCNA1, KCNA2, KCNA3, KCNA4, KCNA5, KCND2, KCNJ10, KCNJ12, KCNJ2, KCNJ4, KHDRBS1, KIF13B, KIF1B, LGI1, LIN7A, LIN7B, LRFN1, LRP1, LRP2, LRP8, LRRC1,
LRRC7, LYN, MAP1A, MAP3K10, MAP3K11, MAPK12, MCOLN1, MCOLN2, MCOLN3, MDM2, MED28, NCKIPSD, NCOA1, NCOA2, NDOR1, NLGN1, NLGN2, NLGN3, NLGN4X, NOS1, NR1H4, NRG1, NTRK2, ORAI1, P2RX1,
PCDH10, PDZD11, PRKCA, PRKN, PTK2B, PTPRG, RAC1, RAC2, RAD23A, RHOG, RHOJ, RHOQ, RXRA, RYR1, RYR2, RYR3, SCN5A, SEMA4B, SEMA4C, SEMA4F, SEMA4G, SHANK1, SHANK2, SHC1, SIPA1L1,
SLC10A1, SLC10A2, SLC10A6, SLC12A1, SLC12A2, SLC12A3, SLC13A1, SLC13A2, SLC13A3, SLC13A4, SLC13A5, SLC17A1, SLC1A1, SLC1A2, SLC1A3, SLC1A6, SLC1A7, SLC20A1, SLC20A2, SLC22A15, SLC22A16, SLC22A4, SLC22A5, SLC23A1, SLC23A2,
SLC24A1, SLC24A2, SLC24A3, SLC24A4, SLC24A5, SLC28A1, SLC28A2, SLC28A3, SLC34A1, SLC34A2, SLC34A3, SLC38A1, SLC38A2, SLC38A3, SLC38A5, SLC3A2, SLC4A10, SLC4A8, SLC5A1, SLC5A11, SLC5A2, SLC5A3, SLC5A4, SLC5A5, SLC5A6,
SLC5A7, SLC5A8, SLC5A9, SLC60A2, SLC6A1, SLC6A11, SLC6A12, SLC6A13, SLC6A14, SLC6A15, SLC6A19, SLC6A2, SLC6A20, SLC6A3, SLC6A5, SLC6A6, SLC6A7, SLC6A8, SLC6A9, SLC7A6, SLC7A7, SLC8A1, SLC8A2, SLC8A3, SLC9A1,
SLC9A2, SLC9A3, SLC9A4, SLC9A5, SLC9B1, SLC9C2, SPRR2A, SRC, SRI, STIM1, SYNGAP1, TAMALIN, TANC1, TPCN1, TPCN2, TRDN, TRPA1, TRPC1, TRPC3, TRPC4, TRPC4AP, TRPC5, TRPC6, TRPC7, TRPM1,
TRPM2, TRPM3, TRPM6, TRPM7, TRPM8, TRPV1, TRPV2, TRPV3, TRPV4, TRPV5, TRPV6, UBC, WNT3A, YES1, ZDHHC17
